Compounds and their targets, Probes & Drugs
Organism: Homo sapiens

PD227879: HSD11B1 (biochemical pActivity 5.21; cellular pActivity 6.84)
PD229746: HSD11B1 (biochemical pActivity 5.45)
PD119853: HSD11B1 (biochemical pActivity 5.45; cellular pActivity 7.01); HSD17B3 (biochemical pActivity 6.16)
PD217634: HSD11B1 (biochemical pActivity 5.46)
PD216955: HSD11B1 (biochemical pActivity 5.47)
BVT 2733: HSD11B1 (biochemical pActivity 5.48); HSD17B1 (biochemical pActivity 5.48); HSD17B2 (biochemical pActivity 7.02)
PD217837: HSD11B1 (biochemical pActivity 5.51)
PD178971: HSD11B1 (biochemical pActivity 5.57; cellular pActivity 5.97)
PD217836: HSD11B1 (biochemical pActivity 5.58)
PD180024: HSD11B1 (biochemical pActivity 5.75)
PD217694: HSD11B1 (biochemical pActivity 5.77)
PD179006: HSD11B1 (biochemical pActivity 5.7; cellular pActivity 5.88)
PD178988: HSD11B1 (biochemical pActivity 5.85; cellular pActivity 6.31)
PD233961: HSD11B1 (biochemical pActivity 5.95; cellular pActivity 6.46)
PD217777: HSD11B1 (biochemical pActivity 5.96)
PD217021: HSD11B1 (biochemical pActivity 6.07)
PF-915275: HSD11B1 (biochemical pActivity 6.12; cellular pActivity 8.0); SLC5A7 (biochemical pActivity 5.02)
PD179987: HSD11B1 (biochemical pActivity 6.2)
PD179022: HSD11B1 (biochemical pActivity 6.2; cellular pActivity 6.33)
PD217592: HSD11B1 (biochemical pActivity 6.52)
PD006149: HSD11B1 (biochemical pActivity 6.54)
PD178924: HSD11B1 (biochemical pActivity 6.54)
PD179154: HSD11B1 (biochemical pActivity 6.72)
PD221900: HSD11B1 (biochemical pActivity 6.72; cellular pActivity 6.72)
PD217494: HSD11B1 (biochemical pActivity 6.76; cellular pActivity 6.76)
PD187812: HSD11B1 (biochemical pActivity 6.78; cellular pActivity 7.8)
PD179021: HSD11B1 (biochemical pActivity 6.78; cellular pActivity 8.15)
PD178921: HSD11B1 (biochemical pActivity 6.82)
CLOFUTRIBEN: HSD11B1 (biochemical pActivity 6.87)
PD178908: HSD11B1 (biochemical pActivity 6.93)
PD181259: HSD11B1 (biochemical pActivity 6.97)
PD218029: HSD11B1 (biochemical pActivity 6.97)
PD218369: HSD11B1 (biochemical pActivity 7.02)
N-(2-Adamantyl)cyclohexanecarboxamide: HSD11B1 (biochemical pActivity 7.07)
PD222333: HSD11B1 (biochemical pActivity 7.13; cellular pActivity 6.22)
PD178825: HSD11B1 (biochemical pActivity 7.19)
ASP-3662: HSD11B1 (biochemical pActivity 7.28)
PD187937: HSD11B1 (biochemical pActivity 7.28; cellular pActivity 8.3)
PD218031: HSD11B1 (biochemical pActivity 7.38)
FIG 1: HSD11B1 (biochemical pActivity 7.43; cellular pActivity 6.96)
